GO0071312 cellular response to alkaloid
Rattus norvegicus, miEAA, miRWalk GO mature

microRNAs (1):
rno-let-7d-5p
